Curated Gene Ontology annotations of one organism
Evidence codes: ISS sequence or structural similarity

11-cis retinal binding (molecular function, GO:0005502)
- rho (Rhodopsin): enables, ISS

G protein-coupled photoreceptor activity (molecular function, GO:0008020)
- rho: enables, ISS

prolactin receptor binding (molecular function, GO:0005148)
- prl (Prolactin): enables, ISS

superoxide-generating NADPH oxidase activator activity (molecular function, GO:0016176)
- prl: enables, ISS

G protein-coupled opsin signaling pathway (biological process, GO:0016056)
- rho: involved in, ISS

absorption of visible light (biological process, GO:0016038)
- rho: involved in, ISS

calcium ion homeostasis (biological process, GO:0055074)
- gh (Somatotropin): involved in, ISS

cell surface receptor signaling pathway via JAK-STAT (biological process, GO:0007259)
- prl: involved in, ISS

hyperosmotic salinity response (biological process, GO:0042538)
- gh: involved in, ISS

magnesium ion homeostasis (biological process, GO:0010960)
- gh: involved in, ISS

negative regulation of gene expression (biological process, GO:0010629)
- prl: involved in, ISS

positive regulation of gene expression (biological process, GO:0010628)
- prl: involved in, ISS

positive regulation of leukocyte proliferation (biological process, GO:0070665)
- prl: involved in, ISS

positive regulation of phagocytosis (biological process, GO:0050766)
- gh: involved in, ISS
- prl: involved in, ISS

positive regulation of reactive oxygen species biosynthetic process (biological process, GO:1903428)
- prl: involved in, ISS

positive regulation of respiratory burst (biological process, GO:0060267)
- prl: involved in, ISS

positive regulation of superoxide anion generation (biological process, GO:0032930)
- gh: involved in, ISS
- prl: involved in, ISS

regulation of immunoglobulin production (biological process, GO:0002637)
- gh: involved in, ISS
- prl: involved in, ISS

sodium ion homeostasis (biological process, GO:0055078)
- gh: involved in, ISS

transducin-mediated opsin signaling pathway (biological process, GO:0141190)
- rho: involved in, ISS

membrane (cellular component, GO:0016020)
- rho: located in, ISS

photoreceptor disc membrane (cellular component, GO:0097381)
- rho: located in, ISS

plasma membrane (cellular component, GO:0005886)
- rho: located in, ISS

Organism: Coregonus autumnalis
